recycling endosome membrane (GO:0055038)
Danio rerio, FishEnrichr library GO Cellular Component 2018

Set type: genes annotated to a Gene Ontology cellular component

Genes (12):
- lamp5 (lysosome associated membrane protein 5)
- rab11fip3 (RAB11 family interacting protein 3 (class II))
- rab11fip4b (RAB11 family interacting protein 4 (class II) b)
- scamp1 (secretory carrier membrane protein 1)
- scamp5a (secretory carrier membrane protein 5a)
- rab11fip4a (RAB11 family interacting protein 4 (class II) a)
- scamp3 (secretory carrier membrane protein 3)
- scamp2l (secretory carrier membrane protein 2, like)
- scamp4 (secretory carrier membrane protein 4)
- scamp5b (secretory carrier membrane protein 5b)
- scamp2 (secretory carrier membrane protein 2)
- arf6a (ARF GTPase 6a)
